Transcription factor: SCRT2 (scratch family transcriptional repressor 2)
Species: Homo sapiens
Database: ChEA3 tissue library, osteoblast
Content: genes co-expressed with the factor in samples of this tissue

Co-expressed genes (300):
CCDC88B, ACSL6, OR4C3, LCN8, FOXA2, PCNPP2, AC092933.4, C1orf167, CTRC, BTBD17, SPIB, HMGN5, TMBIM7P, OLA1P2, MS4A10, RAB13, RP11-58E21.1, RHBG, AC093826.1, ZNF157, AC109486.1, SYF2, BPIFA2, SPATA31D4, CA14,
PDCD6IPP2, CDH12, SEC14L3, OR1X1P, SIAE, ANKDD1A, ZNF354B, HES2, DSCAML1, TCEAL2, RPS19, VIL1, PSMC3IP, MAS1, RP11-66N5.2, IGHG1, RPL37, TCEAL3, PAIP2B, KIAA1210, H2AC25, RPS27L, RPL26, PSMG4, UQCRB,
PIN4, DRC8, GCHFR, MRPS18C, CTB-159G17.3, OARD1, COX6C, CCDC34, SELENOH, MOCS2, AGBL2, LIM2, ZNF3, CDC26, PDCD5, NSA2, ZRSR2, NDUFAF8, PTCRA, KBTBD12, GUCY2EP, COX6B2, C9orf85, FBXO48, GPR82,
TMA7, MCMDC2, LRG1, HNRNPH3, RND1, SLIRP, MARVELD3, RP3-499B10.3, SEM1, RPL36AL, TOMM7, BORCS8, BBLN, RP11-570L14.1, RAD51C, PRB1, SV2C, UQCR11, SNRPF, HMGB1P17, ESF1, RP11-390M11.1, CCDC148, RPS12, SELENOK,
SAP18, SLC22A6, HSPE1, NDUFC1, CWC27, FMC1, RPL17, MYO1F, PET100, CCDC13, LDHBP1, RPL7, C22orf39, ATP5IF1, PFDN6, COX7C, SMIM10L1, NET1, ATP5MJ, RPL31, UPF3B, ENY2, AAMDC, RP11-380D15.2, RPL36A,
CDKN3, SNRPE, RPS17, TSLIG1, USP17L6P, ECEL1P1, KRT8P7, ATP5F1E, C5orf63, DSCR4, CSKMT, CIAO2A, OR5BD1P, CHCHD7, MRPL57, AC131263.1, HINT3, WDR74, BCAS1, RP11-44M6.3, RPAIN, TRPM6, ELOC, MITD1, RP11-229P13.2,
RBIS, MRPL33, COA8, GABRG3, ZNF707, GEMIN6, SLC25A21, NDUFB1, AC007040.11, RPS2, H2BC26, RP11-467J12.4, MYT1L, COMMD6, ROMO1, ZNF428, MICOS10, NUDCD2, EFCAB11, RPS24, C12orf57, CRYBB2P1, CEACAM8, IFT25, UBL5,
CATIP, LCN10, HNRNPA1L3, PRAMEF7, LSM3, C1orf210, MRPS28, SNF8, FSD2, RP1-101G11.2, COX6B1, RPL41, ATP5MK, FUT2, RASSF3, ASPHD1, BOLA3, C1orf115, RBM47, SIGLEC10, USHBP1, NDUFA1, CCL5, TSR2, KCNJ6,
NDUFB3, NDUFA7, CSF2RA, TRIM7, HYAL4, PPIAL4G, CMC2, FKBP2, TCF23, RPS27, LAMTOR2, DEMA1, ITGA2B, HLA-V, SIVA1, SREK1IP1, MTND2P12, MGAM2, XKR9, LRFN2, KLK2, TCEAL4, ANAPC16, ACYP1, AC005086.2,
AC016712.1, C16orf95, ATG10, CFAP68, LSM5, PRR34, TRAPPC5, UQCC5, NENF, RPL30, RPL23, TATDN1, ZC3H8, WDR83, COX7B, SCN10A, CFAP144P1, CABP4, LSM7, ZNF101, MAGOH, MRPL13, DBIL5P, MZT2A, SPATA21,
WDR83OS, SNRPD1, PCLAF, EXOSC3, TEX101, GPM6A, MRPS17, DNAAF1, HSCB, SNRPG, KGD4, PTRHD1, RPS19BP1, ACYP2, ZNF326, ARL6IP4, COX17, ARHGAP11A, LLPH, PES1P1, MRPS33, PIWIL3, KLF17, FAM153A, DPY30,
CENPW, PECAM1, SVOPL, LAGE3, NDUFB8, SPACA6, SF3B6, BLOC1S1, NDUFB6, BOLA2B, ANP32A, TZMP1, GGT2P, ATP5PF, PRSS27, SCAND1, GAGE12E, RPL38, NAA38, AC007347.1, SMIM26, ARL16, NUDT1, TMEM160, RP11-266I3.1
